hypotrichosis 15
Rattus norvegicus, Alliance of Genome Resources disease annotations

A hypotrichosis that is characterized by sparse or absent hair on the scalp and/or body, and eyebrows and eyelashes may be sparse or absent as well that has material basis in homozygous mutation in the C3ORF52 gene on chromosome 3q13.

Identifier: DOID:0060968
Synonyms: HYPT15
Parent terms: is a autosomal recessive disease; is a hypotrichosis
Evidence codes: IEA electronic annotation

Associated genes (1):
- C11h3orf52 (similar to human chromosome 3 open reading frame 52): implicated via orthology, IEA based on C3orf52 (Hsa)
